GO term: enzyme inhibitor activity
Species: Rattus norvegicus
Database: Gene Ontology annotations
Description: A molecular function regulator that reduces a catalytic activity.
Identifier: GO:0004857
Parent terms: is a enzyme regulator activity; is a molecular function inhibitor activity
Child terms with annotated genes: GTPase inhibitor activity (4); ornithine decarboxylase inhibitor activity (3); telomerase inhibitor activity (7); cyclase inhibitor activity (6); kinase inhibitor activity (91); phosphatase inhibitor activity (50); peptidase inhibitor activity (218); peroxidase inhibitor activity (3); nitric-oxide synthase inhibitor activity (4); histone deacetylase inhibitor activity (2); lipase inhibitor activity (15); ligase inhibitor activity (1); ubiquitin-protein transferase inhibitor activity (21); nuclease inhibitor activity (6); RNA polymerase inhibitor activity (8); histone methyltransferase inhibitor activity (1)
Aspect: molecular function
Further genes annotated only to more specific terms: 421
Evidence codes: IBA biological aspect of ancestor; IDA direct assay; IEA electronic annotation; IMP mutant phenotype; ISO sequence orthology; ISS sequence or structural similarity; TAS traceable author statement

Genes annotated directly (20):
- A2m (alpha-2-macroglobulin): enables, IEA
- Angptl4 (angiopoietin-like 4): enables, TAS PMID:15863837; IEA; ISO
- Bsn (bassoon (presynaptic cytomatrix protein)): enables, IDA (has input Dao) PMID:21700703
- C1qbp (complement C1q binding protein): enables, ISS; IEA; ISO
- Calu (calumenin): enables, IDA PMID:15075329
- Cd55 (CD55 molecule (Cromer blood group)): enables, IDA PMID:9820551
- Crim1 (cysteine rich transmembrane BMP regulator 1): enables, IEA
- Dynll1 (dynein light chain LC8-type 1): enables, IDA PMID:8864115; IEA; ISO
- Egln1 (egl-9 family hypoxia-inducible factor 1): enables, IMP (occurs in fetal cardiomyocyte; has input Pde4d) PMID:22975349
- Gckr (glucokinase regulator): enables, IDA PMID:11756407; IDA PMID:14627435
- Hnrnpc (heterogeneous nuclear ribonucleoprotein C): enables, IDA PMID:9792439
- Notch1 (notch receptor 1): enables, ISS; IEA; ISO
- Pde6h (phosphodiesterase 6H): enables, ISS
- Ppif (peptidylprolyl isomerase F): enables, ISS; ISO
- Ppp1r12a (protein phosphatase 1, regulatory subunit 12A): enables, ISS; IBA; ISO
- Ptms (parathymosin): enables, TAS PMID:2759245
- Renbp (renin binding protein): enables, IDA PMID:11726282
- Scg5 (secretogranin V): enables, ISS; ISO
- Txnip (thioredoxin interacting protein): enables, IBA; IEA; ISO
- Ywhae (tyrosine 3-monooxygenase/tryptophan 5-monooxygenase activation protein, epsilon): enables, IEA

Genes annotated directly: enables, IEA; ISO (15):
Ccar2 Parp9 Tmx1 Coxfa4l2 Mrln Snca Rd3 Ecsit Ptp4a2 Angptl3 Dtx3l Etfrf1 Wdtc1 Flcn Kdm5a

Genes annotated directly: enables, ISO (9):
Apba3 Clstn3 Dgkz Fry Gmppa Inhca Sirt1 Spry2 Ugt1a9

Genes annotated directly: enables, IBA (8):
Ppp1r12b, Ppp1r12c, Ppp1r16b, Ugt1a2, Ugt1a3, Ugt1a5, Ugt1a6a, Ugt1a7c

Genes annotated directly: enables, IBA; ISO (4):
Gchfr, Mapt, Ugt1a1, Ugt1a8
